Gene set: gastritis, atrophic; helicobacter infections
Species: Homo sapiens
Database: Harmonizome dataset GAD Gene-Disease Associations
Description: disease cluster belonging to disease group infection (Genetic Association Database)
Set type: disease
Association: gene-disease associations curated from genetic association studies
Measurement: genetic association by data aggregation from genome-wide association and other genetic association studies

Genes (8):
- CXCL8 (C-X-C motif chemokine ligand 8)
- GAB1 (GRB2 associated binding protein 1)
- IL10 (interleukin 10)
- IL1B (interleukin 1 beta)
- IL1RN (interleukin 1 receptor antagonist)
- LTA (lymphotoxin alpha)
- MBL2 (mannose binding lectin 2)
- TNF (tumor necrosis factor)
